SLS iModulon
Streptococcus pyogenes, iModulonDB, dataset modulome

Category: Uncharacterized
Method: independent component analysis of an RNA expression compendium
Expression variance explained: 2.28%

Member genes:
- SP5448_00890: hypothetical protein [Function unknown]
- pbuX (SP5448_05305): xanthine permease [Nucleotide transport and metabolism]
- xpt (SP5448_05310): xanthine phosphoribosyltransferase [Nucleotide transport and metabolism]
- sagI (SP5448_06700): ABC transporter ATP-binding protein [Defense mechanisms]
- sagH (SP5448_06705): ABC transporter ATP-binding protein [Defense mechanisms]
- sagG (SP5448_06710): ABC transporter ATP-binding protein [Defense mechanisms]
- SP5448_06715: streptolysin associated protein SagF [Function unknown]
- sagE (SP5448_06720): streptolysin associated protein SagE [Function unknown]
- sagD (SP5448_06725): streptolysin associated protein SagD [Function unknown]
- sagC (SP5448_06730): streptolysin associated protein SagC [Function unknown]
- sagB (SP5448_06735): streptolysin associated protein SagB [Energy production and conversion]
- sagA (SP5448_06740): bacteriocin biosynthesis protein [Function unknown]
- yceD (SP5448_08100): DNA-binding protein [Transcription]
